type II protein secretion system complex
Escherichia coli K-12, Gene Ontology annotations

A large protein complex, containing 12-15 subunits, that spans the cell envelope of Gram-negative bacteria and mediates the movement of proteins into the extracellular environment. The complex includes a component in the cytoplasm, an inner membrane subcomplex that reaches into the periplasmic compartment and a secretion pore in the outer membrane. Proteins using the Type II pathway are transported across the cytoplasmic membrane by the Sec or Tat complex.

Identifier: GO:0015627
Synonyms: main terminal branch; MTB; T2SS-associated complexes
Parent terms: is a protein-containing complex
Aspect: cellular component
Evidence codes: IBA biological aspect of ancestor; IEA electronic annotation

Genes annotated directly (2):
- nfrB (cyclic di-3',5'-guanylate-activated glycosyltransferase): part of, IBA
- ybaV (helix-hairpin-helix 3 family protein): part of, IBA

Genes annotated directly: part of, IEA (8):
gspC gspF gspH gspJ gspL yghD yghE yghF

Genes annotated directly: part of, IEA; IBA (4):
GspDalpha, gspE, gspG, gspI
